microRNA set: lipid digestion (GO:0044241)
Species: Homo sapiens
Database: miEAA, GO Annotations indirect mature

microRNAs (32):
hsa-miR-6817-3p, hsa-miR-3190-3p, hsa-miR-6873-3p, hsa-miR-7110-3p, hsa-miR-6800-3p, hsa-miR-671-5p, hsa-miR-8066, hsa-miR-6833-5p, hsa-miR-1302, hsa-miR-374b-3p, hsa-miR-8485, hsa-miR-342-3p, hsa-miR-4274, hsa-miR-4524a-5p, hsa-miR-329-3p, hsa-miR-377-3p, hsa-miR-335-5p, hsa-miR-148b-3p, hsa-miR-4485-5p, hsa-miR-4657, hsa-miR-3183, hsa-miR-6769b-3p, hsa-miR-362-3p, hsa-miR-6871-5p, hsa-miR-4519,
hsa-miR-4723-3p, hsa-miR-6079, hsa-miR-6887-3p, hsa-miR-4524b-5p, hsa-miR-6828-5p, hsa-miR-4298, hsa-miR-4491
